# Heptachlor

Organism: Homo sapiens
Source: Harmonizome dataset CTD Gene-Chemical Interactions
Set type: chemical
Association: gene-chemical associations by manual literature curation
Measurement: association by literature curation

A cyclodiene organochlorine insecticide that is 3a,4,7,7a-tetrahydro-1H-4,7-methanoindene substituted by chlorine atoms at positions 1, 4, 5, 6, 7, 8 and 8. (Chemical Entities of Biological Interest Ontology, CHEBI_34785)

Genes (30):
- SLC22A1 (solute carrier family 22 member 1)
- PI4KA (phosphatidylinositol 4-kinase alpha)
- CYP19A1 (cytochrome P450 family 19 subfamily A member 1)
- RAF1 (Raf-1 proto-oncogene, serine/threonine kinase)
- TGFB1 (transforming growth factor beta 1)
- TP53 (tumor protein p53)
- SLC18A2 (solute carrier family 18 member A2)
- JUN (Jun proto-oncogene, AP-1 transcription factor subunit)
- MAP2K1 (mitogen-activated protein kinase kinase 1)
- AR (androgen receptor)
- CTNNB1 (catenin beta 1)
- ABCG2 (ATP binding cassette subfamily G member 2 (JR blood group))
- MAP2K2 (mitogen-activated protein kinase kinase 2)
- PRKCA (protein kinase C alpha)
- PRKCD (protein kinase C delta)
- ABCC2 (ATP binding cassette subfamily C member 2)
- BCL2 (BCL2 apoptosis regulator)
- ESR2 (estrogen receptor 2)
- TH (tyrosine hydroxylase)
- MAP3K1 (mitogen-activated protein kinase kinase kinase 1)
- VIM (vimentin)
- NR1I2 (nuclear receptor subfamily 1 group I member 2)
- MAPK3 (mitogen-activated protein kinase 3)
- RB1 (RB transcriptional corepressor 1)
- CDH1 (cadherin 1)
- GJA1 (gap junction protein alpha 1)
- SLC6A3 (solute carrier family 6 member 3)
- MAPK1 (mitogen-activated protein kinase 1)
- CYCS (cytochrome c, somatic)
- FN1 (fibronectin 1)

Link: http://ctdbase.org/detail.go?type=chem&acc=D006533
